# Natural Killer Cell Kidney Mouse

Organism: Mus musculus
Source: Enrichr library CellMarker 2024
Set type: marker genes of a cell type
Resource: http://bio-bigdata.hrbmu.edu.cn/CellMarker/

Genes (36):
- Ctsw (cathepsin W)
- Cst7 (cystatin F (leukocystatin))
- Ugcg (UDP-glucose ceramide glucosyltransferase)
- Cma1 (chymase 1, mast cell)
- Hsd11b1 (hydroxysteroid 11-beta dehydrogenase 1)
- Vps37b (vacuolar protein sorting 37B)
- Nkg7 (natural killer cell group 7 sequence)
- Chsy1 (chondroitin sulfate synthase 1)
- Irf8 (interferon regulatory factor 8)
- Gmnn (geminin)
- Gzma (granzyme A)
- Fasl (Fas ligand)
- Jak1 (Janus kinase 1)
- Xcl1 (chemokine (C motif) ligand 1)
- Ifitm10 (interferon induced transmembrane protein 10)
- Klrc1 (killer cell lectin-like receptor subfamily C, member 1)
- Tbx21 (T-box 21)
- Dusp2 (dual specificity phosphatase 2)
- Itgb2 (integrin beta 2)
- Lfng (LFNG O-fucosylpeptide 3-beta-N-acetylglucosaminyltransferase)
- Ccnd2 (cyclin D2)
- Klrd1 (killer cell lectin-like receptor, subfamily D, member 1)
- Prf1 (perforin 1 (pore forming protein))
- Lamb3 (laminin, beta 3)
- Pole4 (polymerase (DNA-directed), epsilon 4 (p12 subunit))
- Samd3 (sterile alpha motif domain containing 3)
- Cd7 (CD7 antigen)
- Ncr1 (natural cytotoxicity triggering receptor 1)
- Prss8 (serine protease 8 (prostasin))
- Dok2 (docking protein 2)
- Txk (TXK tyrosine kinase)
- Il18rap (interleukin 18 receptor accessory protein)
- Klrk1 (killer cell lectin-like receptor subfamily K, member 1)
- Gzmb (granzyme B)
- Dapk2 (death-associated protein kinase 2)
- Klrc2 (killer cell lectin-like receptor subfamily C, member 2)
